Gene list: UCA1-bingding proteins that predicted by StarBase 2.0.
Species: Homo sapiens
Database: Enrichr library Enrichr Users Contributed Lists 2020
Set type: gene lists contributed by users
Resource: https://maayanlab.cloud/Enrichr

Genes (55):
AUH FBL KHDRBS1 SRSF3 TRA2A LSM11 DDX3X HNRNPA1L3 GTF2F1 NONO HNRNPUL1 SLTM CPSF6 HNRNPA1L2 HNRNPU FXR2 SLBP SRSF1 HNRNPM DDX42 U2AF1 DKC1 EIF4G2 TNRC6A KHSRP
SND1 IGF2BP1 PTBP1 HNRNPK CSTF2T ILF3 LARP7 GNL3 LIN28B RBM27 IGF2BP3 FXR1 HNRNPA1 DGCR8 TAF15 NPM1 SAFB2 SMNDC1 FAM120A PRPF8 EIF4A3 UPF1 EIF4G1 TARDBP RBM22
YWHAG U2AF2 IGF2BP2 XRN2 FMR1
